# germinoma

Organism: Xenopus laevis
Source: Alliance of Genome Resources disease annotations
Evidence codes: IEA electronic annotation

A germ cell cancer that lacks histologic differentiation. It usually refers to a tumor in the brain.

Associated genes (6):
- braf.S (B-Raf proto-oncogene, serine/threonine kinase S homeolog): implicated via orthology, IEA based on BRAF (Hsa)
- ccnd2.L (cyclin D2 L homeolog): marker via orthology, IEA based on CCND2 (Hsa)
- ccnd2.S (cyclin D2 S homeolog): marker via orthology, IEA based on CCND2 (Hsa)
- mgp.S (matrix Gla protein S homeolog): marker via orthology, IEA based on MGP (Hsa)
- braf.L (B-Raf proto-oncogene, serine/threonine kinase L homeolog): implicated via orthology, IEA based on BRAF (Hsa)
- mgp.L (matrix Gla protein L homeolog): marker via orthology, IEA based on MGP (Hsa)

Further genes annotated to more specific terms (44):
prmt5.L, kit.S, fas.S, pdgfra.L, pcna.L, smad10.L, st14.S, chek2.L, jup.L, faslg.S, smad10.S, kcne1.L, prmt5.S, vegfa.S, fgfr2.S, fgfr2.L, hmbs.L, inha.L, vegfa.L, pcna.S, amhr2.L, amhr2.S, kit.L, kcnq1.L, fhit.L,
tymp.L, plaat3.L, krasl.L, smad4.L, rb1.S, jup.S, fhit.S, xrcc1.S, inha.S, xrcc1.L, faslg.L, krasl.S, smad4.S, insr.S, kcnq1.S, insr.L, hras.L, pdgfra.S, st14.L

Identifier: DOID:3304
Synonyms: germinomas
Parent terms: is a brain cancer; is a germ cell cancer
Child terms with annotated genes: seminoma (40); dysgerminoma (10)
